PMC3104579__F1
Homo sapiens, Harmonizome dataset PFOCR Pathway Figure Associations 2024

RhoA/ROCK I pathway and remodeling of microtubule network underlie the polarization and migration of HSPCs (Pathway Figure Optical Character Recognition, )

Study: PMC3104579
Link: https://pfocr.wikipathways.org/figures/PMC3104579__F1.html
Set type: pathway
Association: protein-pathway associations extracted from figures in published literature
Measurement: association by literature curation

Genes (7):
- CD34 (CD34 molecule)
- CD44 (CD44 molecule (IN blood group))
- CXCR4 (C-X-C motif chemokine receptor 4)
- ICAM1 (intercellular adhesion molecule 1)
- ICAM3 (intercellular adhesion molecule 3)
- MSC (musculin)
- RHOA (ras homolog family member A)
